BRMS1
Homo sapiens, Harmonizome dataset NURSA Protein-Protein Interactions

breast cancer metastasis suppressor 1. This gene reduces the metastatic potential, but not the tumorogenicity, of human breast cancer and melanoma cell lines. The protein encoded by this gene localizes primarily to the nucleus and is a component of the mSin3a family of histone deacetylase complexes (HDAC). The protein contains two coiled-coil motifs and several imperfect leucine zipper motifs. Alternative splicing results in two transcript variants encoding different isoforms. [provided by RefSeq, Jul 2008] (NCBI Entrez Gene Database, 25855)

Link: http://www.ncbi.nlm.nih.gov/gene/25855
Set type: interacting protein
Association: protein-protein associations by co-occurrence of proteins in complexes recovered using IP-MS
Measurement: protein complex by immuno-precipitation followed by mass spectrometry

Genes (6):
SIN3A, ARID4B, SAP130, SUDS3, FOXK2, ARID4A
